Transcription factor: ARID3A (AT-rich interaction domain 3A)
Organism: Homo sapiens
Source: TFLink, small- and large-scale evidence (part 1 of 3)

Targets (8968):
PCCB, CXADR, GATAD1, IL16, FLVCR1, GPN3, SKIL, SLC25A37, RAB6A, TTPAL, USP38, GPATCH8, CLK4, GPC6, L3MBTL4, DRC9, SMAP1, EXOC3L4, FKBP7, STK11IP, NRF1, ACTN4, TIGD1, PKLR, IL32,
RNF144B, LRATD2, SLFN13, ARAP1, PLA2G4F, HOXD12, DNAJC7, TRAJ23, RSPRY1, LETM1, UBAC1, TRNAU1AP, FGFR1, UBAC2, ORC6, TATDN3, LSM10, MAP3K3, CSNK1G3, HNRNPA0, LURAP1, ZBTB5, SUN2, LMNB1, BMF,
SDHAF2, ZNF627, REST, DNPH1, RDH14, RHOF, MSTO1, GNB1, CARHSP1, ABR, AP1S3, RARS1, FAM78A, CWC25, TBC1D16, SLC25A39, FTCDNL1, PSIP1, TLE3, NDUFA10, CARD19, SLC2A5, MPHOSPH8, RASL10B, BAZ1B,
ZNF622, STK26, VPS36, EXO5, ZNF177, CKLF-CMTM1, SLC24A4, ZFP90, LMTK3, KCTD6, DENND1A, TTF2, PABPN1, AXDND1, CLK1, ALS2, ARHGEF40, NAB2, LPGAT1, STX16, ATXN7L3, BTRC, HSP90B1, CNTROB, TSHZ1,
DIP2C-AS1, CPSF7, KDM5D, DLAT, PSCA, FMO5, DCAF16, FSBP, TLCD1, NUP205, TNFRSF10B, VPS35L, MIS12, EMSY, AMZ2, C2orf72, DDX19A, LMO2, ANAPC7, PGAM5, MTHFSD, EIF2AK1, HOOK3, OMA1, CCDC197,
DNASE1L3, ZNF417, ACSF3, CLP1, COQ9, SBDS, CHTF8, FBXO15, GRAMD2B, SPTBN4, RSU1, TMEM8B, PLOD2, NRP2, SETD1A, CSRNP2, ASB9, TICAM2, HIVEP2, POFUT2, ATP2B1, NOAZFP, CLN8, RBM14, SLC39A13,
SPATC1, CDC73, SLC25A4, ZMYND8, MRPL12, ATG14, YPEL4, NOL8, APBA3, PRDX1, PSMG2, EPG5, FANCA, RPIA, IFT38, C2orf76, TEN1, POLR3B, WDPCP, CHMP4A, ARID2, AANAT, PTPRCAP, CRIP1, PROZ,
EMID1, COG4, ERF, PSRC1, TLE1, CAMK2N2, FBXO11, TMEM250, TUSC2, ZNF142, TOX4, POU3F1, DSC2, OCRL, CFAP96, ATP5F1D, SLC22A5, TRIP12, USP9X, FAM3C, XRCC6, CKLF, COG2, UBA52, KBTBD7,
ZBTB44, CLPB, DNAJB2, PRKCSH, KDSR, ZNF419, NCR3, NR1H2, ADAM17, KIF20A, NCAPG2, ANO10, COX15, SELENOP, PDK1, FNIP1, ZNF101, EP300, KIAA0319L, LRRC57, OSGIN2, POLR3GL, DSTYK, TSSK3, TTC19,
ZCCHC4, NIP7, SSTR5, RTEL1-TNFRSF6B, ARMC10, GPR21, TYW3, ZNF547, TIMM21, KATNA1, TRIM69, SAXO1, CUX1, HHEX, CATSPERE, PANK1, TIMCC, ASB7, LRRK1, PARN, OTULIN, SNTB1, NLRC3, PAAT, TMEM128,
COL20A1, TMEM109, SGO1, RNF167, RAB39A, CDAN1, MBD3L1, YES1, ALKBH4, MED23, TSNAX-DISC1, THAP1, ANKRD1, TFAP4, FBXO22, FAM221B, BLVRB, UQCR10, ZNF789, SOCS2, PRR3, UTRN, AP1S1, MIGA2, GAL3ST3,
APRT, LIPT1, CASP4, ZGPAT, CYB5R3, STRN3, ACVR1B, LSM14A, WHAMM, F11, SESN1, MCM8, MAFG, CCDC85B, OSBPL7, APOF, SRSF7, TRIM3, ATMIN, DNM2, PNPLA3, ABHD12, KDF1, CD24, GINS2,
KHDC4, TMEM63A, FGF7, WAS, LCA5, HCFC2, LMAN2L, CACYBP, ERLIN2, ARL1, IGFBP1, LRFN4, EPB41, FBF1, ZNF20, PRND, YPEL2, CSK, UTP15, LRIG1, P4HB, WDR36, CDIN1, SERTAD1, COX4I1,
NEDD8-MDP1, TARS1, MCOLN1, H2BC21, ZBED5, NUF2, MYO6, KRR1, PRPF6, SPN, ITM2C, INPP5F, SLC35F6, HRAS, CASTOR3P, AHNAK, ZBTB18, RANBP6, ZC3H12A, BICDL1, LMNA, MYD88, C1orf53, PIGH, NYAP1,
TMEM67, PRDM4, STAP2, TAS2R19, G0S2, AP2M1, POLR2A, EPS15L1, GCA, NKAP, NEK6, DCAF1, VPS52, SLC10A7, PSMA3, SLIRP, ZNF513, HSCB, SPOCD1, SPATA31H1, TLN2, MTOR, UBA1, MALT1, WDR3,
KMT5B, ZNF37A, C1R, LEMD2, RBFA, WDR38, MRPS2, FBXW11, UBXN7, ZNF821, LPXN, DRAM1, DNAAF9, DEMA1, TTI2, TMEM233, CHD9, GRSF1, LRP1, SORBS3, ENPP1, GIN1, COIL, SERINC1, CRY1,
USP49, CCDC124, PI4KB, DOP1A, SPATA2, SLC39A7, ZDHHC24, RPS24, SPATA33, COBLL1, MBD4, F10, KEAP1, FSTL3, UGGT2, ATPSCKMT, PPCS, BLOC1S2, LRRC37A3, PSMD12, RBM18, IFI35, STX6, GADD45B, FUT6,
CLPTM1L, MYT1, ZNF736, EEF1E1-BLOC1S5, EXOC3, CCT6A, TRAPPC10, LIPT2, TIPARP, MORF4L2, ALDH8A1, GET3, CNIH1, MARK3, PLEKHA1, NME2, GRK6, DNMT3A, DCTN3, NUP58, JDP2, SLC33A2, TXNL4A, VAMP8, NRROS,
KIF2A, PSMA1, PSAT1, COXFA4, NCAPH2, TERF2IP, CD164, FHIT, TMCO6, PPP2CA, CKS2, FER, MTARC2, SMARCAD1, SNRNP25, OSTF1, SDSL, IL23A, CEP57L1, ATP13A4, WDR47, ESYT2, SRARP, DIP2B, TAP1,
AKR1D1, ITIH2, RPL27, LBHD1, DRAP1, POLR2D, QPCTL, DIMT1, GON4L, ARID3A, APC, H2BC11, MMP19, SPTSSA, TTC17, PFN2, PRKAA1, GFUS, ZNG1E, SYPL1, FBXO36, PARP2, SEC61B, DNAJC25, ANAPC13,
CFAP61, OGFOD3, ABCB8, GNS, GRWD1, SYCN, TTC32, HESX1, ZNF280A, NEK4, C8orf44, RECQL5, TWNK, GALM, CRIPTO, TRIM39, C10orf143, NTNG2, CRLF3, PHRF1, HOXA5, SLC35D1, GSS, RBBP8, FKBPL,
HOXA4, RIGI, PSTPIP2, CCDC117, DHPS, WDR77, CEP170, ZNF326, SNAPC3, ZNHIT6, ECM1, POU2F3, TTL, TOP2B, C2CD4A, ZNF407, TYW2, CCDC9, ACO2, DAGLA, ZNF747, CDH24, COMMD8, TMEM179B, H1-2,
MEPCE, INHBE, ZFP69B, ZNF317, ZDHHC17, ZNF599, KIAA0232, RAN, NUP93, ARL16, FASTK, SMARCAL1, TESK1, CTF1, MED4, USO1, ZNF787, TPST2, MARK2, BCL2A1, ZBED4, TBL3, CNDP2, IFT20, NAGPA,
CSNK2B, TTC13, ZBTB22, DUSP4, LBR, CALHM5, RBM19, WWC2, NFIL3, MTFP1, SLC38A10, BRAP, ZNF550, LSS, BRD7, GNPTG, EME1, URGCP, ADIPOR1, PSMF1, PRMT5, SLC36A4, UGDH, ZNF749, SYNM,
GALNS, TRAJ27, ACBD5, ATRN, GRB7, GLI4, MYO5B, TP53INP2, UBE2I, DCTN1, ATG2A, SSUH2, CYGB, FLT3LG, RNF43, SRSF6, ATP9B, MRPL58, FILIP1L, LSM4, MCM7, VWA1, HDDC2, BAHCC1, SH2D6,
SIRT1, ST7, SUV39H2, SNX29, CD37, PCGF6, CSNK1G1, DEDD2, COQ6, ATP5MC1, DHRSX, CASZ1, IL10RA, ICA1L, ASB1, AHSA1, SMPD3, PIGZ, RPRD1A, DPM3, ITSN1, PIDD1, GAN, SRF, PCDHB15,
R3HDM2, PHIP, RRM2B, C6orf120, BACH2, ENTR1, ANKRD13D, KDM5A, CGRRF1, C1orf174, TUBG1, CDC40, IQUB, MPLKIP, CLECL1, OTUD5, ANXA1, SUMF2, CITED4, NUDT22, GUSB, CYP4V2, UPF2, TMEM161A, USH1G,
TBCEL, PGGT1B, LRBA, PGBD4, PEX1, NCKAP5L, ATL3, HSP90AA1, PTGES3L, ZCCHC7, CD320, DNAJC2, PSMB1, NR3C1, NFXL1, EP400P1, AARSD1, TFPT, GTF3C2, PCYT1A, MKLN1, SF1, TCF7, SET, VDAC2,
NUCB1, PMM1, BCL2, ZNF669, NR4A1, HDHD2, CXCL8, NDST1, HDAC9, CLDN14, PIWIL2, SH3BGRL2, GIT2, KAT6A, SLC25A12, ZFHX2, ACTRT3, AKAP8L, COPG2, EED, BCL2L12, IDE, VPS4B, TRAPPC2, ADGRG3,
FCHO2, TOR1A, KDM3B, RPL38, TRIM26, SLC22A23, AAAS, R3HDM1, POU2F1, THAP5, RHAG, EVC, STK31, PRR12, SH3GLB2, C9orf40, GHDC, MRPS35, GPR137C, UBAP1, DOP1B, SLC7A6OS, JAK1, ARHGDIB, FN1,
TPD52L2, TNNI2, PLIN5, VASH2, RABIF, FHIP1B, IQCC, KMT5A, FLYWCH1, C8orf82, AP2A1, AHCTF1, KPNA6, GNL1, SNX1, SAMD4B, TNFAIP2, LIMS1, CALM1, CBX7, SAE1, SLC22A25, NSA2, ACYP2, NAPEPLD,
LMTK2, PNRC1, PGD, VEGFD, UBR5, DNAJC25-GNG10, SLC22A9, SMC5, EIF4A3, TRIM67, PDCL, DVL3, DSCAML1, GRM8, ARID1B, CDK19, FANCD2, PIGV, RXRB, OSGEPL1, PFN3, VAMP4, GLT8D2, ZFP37, UBE2V2,
TMEM42, ODAPH, CAND2, ACADSB, ADRA2B, MRPS25, KDM2A, POC1B, SLC43A2, NDUFA11, CGGBP1, EEF2, DPM1, NANS, ZNF709, TMED9, IRAK1, STAT5A, CENPA, EBP, PIGBOS1, APOC1, CCL16, CCNYL1, SMIM20,
PEX11G, RABGAP1, INTS14, DCUN1D4, RBM45, ABHD16A, CAND1, MFN1, ACKR2, ITGAV, NRXN2, DAO, ZNF638, FEM1B, TGFBI, EEF1G, FTH1, APPL1, HACE1, SYS1, CFAP52, RNF103, CHMP4C, LRP11, SP100,
TTC21B, ARHGAP44, ARIH1, ACSL5, NEMP2, CAMK2N1, ERFL, HIVEP1, ACSM2B, HDAC1, ZMIZ1, LPIN2, SRSF4, PPP1R8, TTC5, MS4A7, RPL26, SH3D19, TMEM115, PABPC1, OPN1SW, CEP350, TRIP11, ZPBP2, SLC9D1,
USP5, OST4, PHF5A, RITA1, ZSWIM8, MTMR12, RPS19BP1, TXNDC2, INO80C, ABLIM3, NSMCE1, METAP1, MAGI1, LYSET, SLC25A21, NDUFS3, OR52E5, CDK17, HDHD3, PITPNC1, REDIC1, MAPK14, TMEM214, ZYX, TAL1,
DNAAF10, NDUFAB1, TEX38, PKIA, GNG10, GPSM3, ABHD10, DTD1, MOB1B, SMAD6, SCLT1, ZBTB3, CMTM7, DQX1, CLK3, SOST, TRIM58, PLEKHF2, SMARCB1, ZNF146, ZBTB7C, SNRPD1, ZC3H15, H2BC15, GGA3,
FBN3, PKN2, MRPL32, ATAD5, KIF22, NAE1, ATP11A, ZNF624, NEB, POR, NOTUM, XPO4, NBAS, INPP5D, PLA2G1B, MAFA, LRRN3, CLASP2, MCUB, XAB2, ORC1, TMEM69, NT5DC2, ZW10, NF1,
SMAD5, GDF2, GXYLT1, FBXO45, MKNK1, MAU2, RBL1, PRKAR2A, UBE2F, ZKSCAN1, COX5A, WBP4, PIK3CA, ZNF394, NUDCD3, BTN2A1, CCDC25, ANKFY1, ACTR1B, BTBD19, OGDHL, RHBDD1, GPR83, ZNF236, SNRNP48,
KREMEN2, WDR35, IFT27, TANGO6, TECPR2, CCNK, SUMO2, RPS10, EIF4H, KATNIP, ZNF148, NPHP1, NXT1, TNFAIP3, ITGA11, APTX, KPNB1, LRRC47, CBFB, ZNF616, LIG4, RPS6KB2, RCBTB1, FAHD2A, DHRS12,
SNURF, HBP1, NBPF1, PLD6, GCDH, THTPA, FRAS1, PLEKHG2, ERICH6, USP13, SHLD3, MTHFS, REPS1, MAPK9, DLG2, PURG, PTOV1, SNAP29, EDF1, ZNF579, EIF6, ENDOG, KMO, DBI, PWP1,
CLTC, RAB27A, MED13L, SACK1D, ARFIP2, CMTM8, DHRS13, ARL6IP6, CHURC1, FLNB, CSF3, NT5DC1, OVCA2, ABRAXAS2, CYREN, PLD3, RIOK3, SLC38A12, TRIR, WNT10A, ZNF554, OPN5, TOMM22, RIN2, RNF113A,
PCDHGA4, SNRNP200, POLR3C, ZNF34, APOL6, DIDO1, WDR59, TLE4, CLDND1, CCL27, UBTD1, HAUS3, PUS1, ELOVL4, ABHD11, FARP2, RGS18, NPAT, BIRC5, CAB39L, ZNF713, SNRNP40, CAMSAP2, TXNDC16, GRIPAP1,
GBF1, POLR3D, CAPS2, BRPF1, SRCIN1, KYAT3, KIN, KLHL7, IQGAP1, PRKD3, NIPAL4, LMO7, CES3, VRK1, PRELID1, WASHC2A, NPR2, MEF2C, TMEM52, RNPEPL1, B3GALNT2, SEC14L5, POU6F1, TAF11, ZNF532,
DNAJB1, ILK, NOC3L, DNAAF1, RAB18, TRAV8-6, RPL37, INTS9, COX19, ZCCHC17, RPL8, YBEY, GTF2H4, METTL5, SLC2A8, H2AZ1, DCLRE1A, MYLK4, F2, NUDT5, SCOC, NFKBIA, C1orf159, ANKRD11, ACSM4,
EFNA4, EBI3, GMPPB, GAR1, UQCRQ, PGCKA1, CD8A, MAML1, ASXL2, LRRC56, DPF1, CCNC, COPS7B, PTCD3, GDE1, SLC12A4, PLEKHA7, ZAR1L, USP4, GMCL1, PBRM1, PPP1R7, EEF2KMT, TESC, MRPL39,
DIXDC1, EGR1, ZNF205, N4BP3, DYNLT2, ENTPD4, MITD1, KYNU, DNAI4, AP3S1, STAU1, ISOC1, C16orf54, SUPT4H1, UBFD1, APLP2, PLEKHB1, CC2D1B, GATM, FGD4, EIF4G1, B4GALT1, RALGPS1, DNMT1, DIS3L,
NXPE3, PPM1D, ZNF485, G3BP2, SMARCD2, CHAMP1, EIF3M, HMGN4, C1RL, TRIM56, EPSTI1, CPM, SH2D5, ARHGAP21, XRRA1, CCNDBP1, MAP3K8, DCP1A, KDM2B, KLHL20, MYO3B, CPNE1, UBA5, EXOSC9, DUSP12,
DPF2, UBALD2, PRDX2, HMGN2, SKIC2, SLC7A5, FKBP8, RTEL1, HSPA9, POC1B-GALNT4, DYNC2LI1, TJP2, KLHL40, ARHGEF10L, HDAC4, NDST2, PLAAT4, MTBP, PHF12, EIF1B, IQGAP3, AGMAT, UBAP2, MAN1B1, KDM6A,
IGLV1-47, RAB33B, VMA22, HES7, CHERP, ARPC4, DLEU1, PHF20L1, CHKB-CPT1B, HGS, NR0B2, XPNPEP1, THBS1, BCKDK, ASCL1, TMSB10, ZNF706, ZNF563, IFFO1, MLF2, CCND1, SAMD11, SON, PEF1, PCGF5,
CDC42EP3, RANBP3, ZNF830, ARHGEF33, TRAPPC5, FBXW5, DNAJC4, IPO11, SCIMP, TMA16, APLNR, DUXB, DPH1, BDH1, DPY19L1, SLC2A13, SEH1L, IFT74, FRMD6, CLDN7, RPS6KB1, CEP85, HELZ, MAP4K5, SCD,
EEF1AKMT4-ECE2, NSUN2, PCF11, SBNO1, TNIK, GPCPD1, UBE2N, B3GNT3, IRF9, TFAM, ANXA11, ZNF529, IPPK, RPS15, PROSER2, ABCA3, ZNF780A, G2E3, UBB, CRYZL1, KLRG1, ATP5F1E, RAB40B, HSD17B1, SNX15,
TBX1, WWOX, UBE2R2, ZBTB26, BCL6B, TMED10, PTRH2, IRF2BP2, KDM4D, PABIR1, CDK5RAP1, HNRNPUL2, TMED4, GALT, CPA2, MTERF1, GPC2, GOLPH3L, POFUT4, TRAV41, PPP1R35, IFNGR1, ZNF428, MARK4, USP46,
VPS53, LCN12, C19orf12, SLC16A5, SCAMP3, RBX1, CHST13, EIF3K, GLG1, TTC38, H2AC4, MATCAP2, RPL19, LRRC8A, PITRM1, DYRK2, CDK13, ZNF641, SIN3B, GTF2H1, USP35, RNMT, FAF1, EP400, ENGASE,
KCNH7, RAD9A, AEN, DAPP1, DBF4, LRWD1, MTHFD1, MYO9B, AKT2, TONSL, RILPL2, NFKBIL1, TMEM182, DAP, PDE6D, MRPL21, PEMT, KLF7, SPINT2, ZNF202, NLN, ASPHD1, BRWD1, PHTF2, MED16,
C3orf18, INO80D, WDR27, SUPT3H, NUDT3, IGLJ6, URM1, SLC3A2, PSMD5, STARD9, GPR15LG, PRG4, CD302, DEPDC4, FIGN, NSD1, LTB4R, SNRNP35, CCDC110, TEX14, IRGQ, IL1R1, SOS1, MYORG, RSL24D1,
AP3S2, MRPL46, OXSR1, CACNA1F, TMEM192, MROH1, C1orf232, CD3D, SIT1, CUL1, NUP107, AHRR, ATP6AP1L, LLGL1, SOCS6, ZNF649, SLC31A1, DPH5, ARFGAP2, SLC16A13, AIFM2, UBQLN4, KRIT1, RBM25, PRPF38A,
AMT, TRIM8, ZNHIT3, DCUN1D2, LIMA1, ZNF569, PDZK1, GOSR1, RNASEH2A, ALDH18A1, BLOC1S1, MRPL17, UQCC4, CTDNEP1, EFHB, CCT3, NDUFB7, PLSCR2, HCFC1, COPE, PNPO, SPOUT1, MICOS13, PTP4A1, DNAH10,
SPRED2, MAGIX, RPL24, PAN2, BMS1, GEMIN7, FBXL5, ABI2, ENDOD1, TMEM106B, SAMD4A, KCTD17, RIF1, MRPL9, TRBJ2-5, TOMM34, RALGAPA2, DUSP6, SLC13A3, PGAM1, CHCT1, PTP4A3, HSD3B7, SZT2, OGG1,
ZBTB21, SLC25A40, MYBPC2, ZC3HC1, ACAA1, GPN2, LNPK, AJUBA, DDIT3, MAP4K3, CLPP, MPC2, SNX5, TASOR, LGR5, RPL7A, AGBL3, STYX, MET, CNOT6L, KHDRBS1, B4GALT5, TMEM177, SPTLC1, UTP18,
MAP3K4, DNAJB11, ABI3, WDR75, FKBP4, RBM6, GPKOW, DNTTIP1, SLC5A11, SF3A2, EPS15, SYT17, SEPTIN10, GUK1, EFNB1, ATP6V1G1, PDCD1, OLA1, TLR5, KPNA3, ZBTB12, MISP3, SDHAF1, DUS3L, MUS81,
CENPE, SF3A1, EZR, TUBB2B, CCDC149, ATAD3B, BAP1, PER2, TRMT10A, PLAGL2, STAT3, HSPA14, MZB1, SNX30, CCDC77, TYW1B, DCAF17, SIRT5, EARS2, RPAP1, DCBLD2, NDUFA2, EME2, SH3KBP1, NMT1,
TF, TNFRSF10A, CEBPZ, ASH2L, CNPY4, C5orf47, ARL6IP1, WDR73, CAMSAP1, PRPF31, RHBDF1, BAIAP2L1, ARHGEF12, CIP2A, TMEM82, EIF3A, BATF2, PPTC7, RBM15B, BSDC1, QRSL1, PXK, GCAT, PKDCC, THAP4,
OS9, ZNF558, SYNE2, ATP6V1A, FUZ, MIX23, ZNF598, AMIGO1, CTDP1, LUZP1, TMEM230, ADPRS, PTPN13, SNX21, TMEM218, FNIP2, BCO2, TDRD3, UQCR11, FBXO7, SLC17A7, BRI3, RTBDN, CD79A, FRS2,
BRMS1, ADAM28, FIBP, TRIM40, LYPD5, KGD4, CERS4, SLC16A1, OTUD6B, RPN1, COMMD6, LACTB2, TCTN2, DENND4B, MATR3, TMA7, GPR88, MAGOHB, SCML1, PINX1, HNRNPDL, PTPN9, MCL1, ARHGEF16, PARS2,
RIOX2, NIT1, ZSCAN12, SDAD1, NRARP, ELL2, SCARA3, TRMT61A, NT5C, PSENEN, UPF1, PXT1, NUP188, STK17A, DDX47, ESPN, SLC35A4, FADD, ZNF664, CFAP97D1, SLC1A5, AXIN2, RNF215, JADE1, SEC24B,
CNKSR3, KCMF1, LMO7DN, CST5, ESF1, RFX1, SYNJ2BP, CELF1, IRF5, EIF2B3, IL17RB, WDCP, DMWD, RNF169, ALDH7A1, RMDN3, WBP1, AGBL2, ZNF24, H2BC14, RCSD1, CRAT, ZNF460, POLR2H, TOMM70,
TAMM41, SLC67A2, PGPEP1, SNX14, SNX18, ABCC11, RFNG, CIAO2B, MCMBP, NDUFA13, DENND4A, SRRM2, CFAP221, STX16-NPEPL1, MGLL, RPS27, LIN7A, SH3BP5L, UTS2B, GRAP2, CLTCL1, RALGAPB, MADD, CD28, ZEB1,
ZNF304, TMEM70, BCAR3, LIN37, SGTB, FAM229B, MEX3A, CDK3, PQBP1, MKKS, UBE2S, ATIC, ERH, ZNF175, MRPS5, ZNF566, CPPED1, KMT2E, CALM3, LMBR1, KAT5, EIF2A, ADRB1, NR2C1, RAB11FIP2,
KRT8, LNPEP, EPN2, CES2, ZNF48, RNF32, NRIP1, DNAI7, VAV2, AAR2, ALKBH1, NPC1, EFTUD2, ECSIT, KRT19, KLF3, TRAPPC12, DLG5, CYLD, MVD, ABTB2, HELQ, PACSIN2, ABHD4, ZNF25,
DHX57, PRRC2B, AAMDC, CIART, CATSPERD, TSPAN3, NRDC, CATIP, SLC25A28, SGMS1, ZNF77, PNN, SLC37A2, SIL1, VMP1, SPCS2, PSMC1, TRAPPC3, CD300LB, ZNF30, TRAJ12, FOXO6, HBD, DENND2B, SCAPER,
ANKRD36B, SNAI1, SPG11, EXOSC1, CD2AP, C19orf44, PSME2, TBC1D31, ABCB9, GXYLT2, NCOA2, PPIF, IGLV6-57, CIAO3, PRMT7, DHX9, SLC25A38, ZCCHC2, PON2, TXNL1, TM2D3, DENND2C, CREB3L4, SRCAP, PTPRM,
LRP2BP, TFRC, GFPT1, DDX3X, RRAS2, ANKHD1, PYROXD2, HNRNPA2B1, FAM114A2, TP73, RRBP1, SLC26A11, ZC3HAV1L, KCNK5, KALRN, BAIAP2L2, TAF3, CUL9, HOXC5, TMED1, TLN1, CDH2, PHOSPHO2, PET117, PLEKHG1,
LMNTD2, SPATA13, FKBP3, SLC25A16, IFT70B, CPT2, ZNF197, DCTN2, DGKH, CSE1L, NT5C2, MLLT10, SMIM30, ARIH2, TMEM18, SH2B3, BLOC1S5, OSGEP, HBEGF, IL27RA, GNB1L, CLCN6, TMPO, CDKN2D, TMEM14A,
ZNF644, CMC1, ATP6V0E1, TIMM17A, FZD2, PC, HNRNPAB, RNF207, EIF2S1, NDUFAF3, MSH6, SMG7, ILF3, PKIB, TOX3, SIAH1, ARL6, CRELD2, ENY2, PLA2G2A, DYNC2I2, REP15, GNPTAB, MAPT, TBC1D22B,
YLPM1, SAT1, ATM, SMPD2, GLIS2, SLC39A14, TOMM40, SPPL2A, DHCR24, PRCC, ZCCHC14, ZNF286A, C12orf43, ARPC5L, INPP5K, SUN5, C15orf40, ACTB, SRXN1, PJVK, ELOVL2, TASL, FIMP1, HOMEZ, PTPN18,
SHPK, PYROXD1, NDUFB3, RASIP1, MRPL52, SSBP4, PLGRKT, PRIM1, ARPC1A, CNBP, LAMC1, CFAP99, PPIL1, UROD, EXOC3L1, MCAT, SMIM19, CFAP418, PARP12, SPRYD3, NOM1, CPD, RNASEK, TMEM248, SLC9A4,
HAUS2, TRIM28, ZWILCH, PAK4, USE1, PDE4D, CALB2, ANKRD23, ZNF398, TTR, CCDC61, UBE3D, ACE2, ARL4C, ZNF697, TMEM170B, CAMKMT, FEN1, AKAP17A, RAB3D, ARL2, GIPC1, TSLIG3C, TTC12, TMX4,
PMVK, KCNH4, DISP3, TFB2M, RPL36A-HNRNPH2, SCYL2, SHF, KATNAL1, AACS, ZNF703, SLC25A35, UCK2, VPS26B, DEFB121, GEM, TBCC, PMAIP1, FZD3, TRIM52, ZFX, ANKRD46, E2F5, CCP110, ZNF7, PANX2,
EXOSC8, EEFSEC, SLC2A3, ZZZ3, CPLX2, C12orf60, FZD5, ZFAND3, LY75, WASHC3, CYTH3, GPATCH4, SH3BP1, MOSMO, CYBRD1, ZNF416, FECH, PRKCI, SUDS3, PLK3, HPCAL1, SLC51B, CHMP1B, CD79B, LZTS3,
CASKIN2, IDNK, CEP85L, UGT2B7, SERTAD3, C12orf42, PDLIM5, ACP6, CENPW, ABLIM2, POLG2, KLHDC2, B3GALT6, DNAJC12, BEND3, DLGAP4, BIRC2, NR1I3, KHK, DENND4C, DTWD2, TTC39B, GOLGA5, NDOR1, SCO2,
TTYH3, LIMD1, JMY, PON3, SLC5A9, CREB3L1, CD47, RMND1, UBE2Z, WDR53, ANKRD42, ANKRD17, MYO5A, ART4, STARD6, SAMD14, UBTF, PRXL2B, ALG3, THG1L, SMAD7, MIS18BP1, BEND6, PEX3, FGF9,
UTP14A, PAIP2B, MGAT5B, FAM110A, LYSMD1, MED13, EIF2B1, CREB1, OSBP, TMEM169, CHMP7, RMND5B, ZNF443, SLC25A3, TOR1AIP2, CHRND, SIRT6, SLC11A2, PHYH, CRTC2, SURF1, MMP11, MTFR1, MRRF, ARMC7,
TRIT1, ERMARD, POC1A, NFKBIB, VPS33A, SPATS1, ENO4, METTL25, TOMM6, UBE2F-SCLY, NPRL2, NDUFS8, SNRPA, GABARAP, RELT, TMOD1, ARRB2, HECA, VWA8, NCOA7, GMEB2, CHKA, SLC22A4, PGF, MCFD2,
PPP1R12B, FIS1, OSTC, PCLAF, CA1, ALDH4A1, DKFZp434P228, LZTFL1, CDIP1, CSAD, BPNT1, NOA1, KANSL3, ARL5B, RBM39, WDR48, ZC3HAV1, ZCCHC8, MORN5, C8orf76, NAA60, MRPL20, SYNJ2BP-COX16, ARL8B, LRRC9,
CD69, CILK1, C1orf50, HYCC1, CCNI2, SMKR1, REXO5, GBA2, GRB2, FAM193A, ISOC2, CD3G, NELFB, RNF5, COA8, NR6A1, PLOD3, DHTKD1, VGF, WASL, ACYP1, EXOSC5, TBL2, C8A, CDK11A,
SLC35G2, STKLD1, CLN3, NRSN2, ARPC4-TTLL3, COG8, SMC1A, RAC1, LYRM7, B4GALNT1, TCEA2, TTC22, HADHA, RNASEH1, ING3, GSK3A, SNRK, SEPHS1, PRPS1, STAM2, PGS1, SPRY1, NDRG3, NUDT1, PPFIA1,
USP6NL, ATP8B3, HK2, PHF21A, NDUFB10, ACACA, COMMD2, UCK1, CDC42SE1, CASK, POLE, KRTAP3-1, FGF18, RAP2A, GLB1L3, LDLRAP1, UFSP1, MAP2, TMEM175, BCL3, DRC3, OIP5, RGS14, SPATA2L, GALNT12,
HLF, RPL18, LCORL, AVPI1, FRRS1, TNIP2, KATNAL2, RPS23, MISFA, TM7SF2, UBE4B, ZNF510, EMC4, MARCKSL1, ASAP2, POLR3A, PAQR3, C5orf34, MRPL30, LBH, PANK4, ZNF233, CNIH4, PNO1, TRERF1,
RDH11, APC2, EIF3J, NEURL4, EPC2, SFT2D1, TPRN, RIC1, SUPV3L1, RNF217, DXO, FXYD1, NEURL2, ACVR2B, NOL6, H2AC21, ARID4B, CAP1, H2BC17, RBSN, CCDC57, GRAMD4, CEP104, GIGYF2, VTI1B,
IL5RA, SCAMP4, HJURP, NOC4L, L3MBTL1, TRIM29, HOXA6, MECR, DYNLL1, FBXO28, GALNT4, FNBP1, GSTT4, TXNIP, SIRT4, CCS, PEX16, FOXP4, EIF3F, IL17RE, SLC7A8, ZFPM1, C20orf203, STRIP2, FSIP1,
UNC45B, ST20, UQCRC2, RPN2, WDHD1, ALDOB, ACOT7, MAP7D1, ZNRF2, ABCC2, POLN, SQSTM1, DDX52, EIF4A2, BATF3, EPS8, SLC26A2, NUP153, ING2, TSEN2, THSD4, PMS1, PHLDB2, NDE1, DAND5,
FAM162A, MTRFR, NUDT4, RPL35A, FBXL4, TMCO1, STX2, SDK1, PHOSPHO1, CP, GLI1, GLRX, FDXR, CPNE8, UCP2, PPIP5K2, PRMT2, KANSL1, VEZF1, YIPF4, DDX46, HNRNPUL1, TM6SF1, AFM, SMAP2,
CSNK1A1, EIF1, MRTFB, GLS, ASPSCR1, PET100, MYSM1, YIPF3, ALYREF, CCDC142, UAP1, CRAMP1, CFAP144, TSPYL4, DNASE1, TECPR1, HSPE1, ACAD9, ATG9A, TSPAN17, CCL8, TFIP11, VPS16, RGR, CCNA2,
ZSCAN20, PREP, PRRG4, AQR, RPA2, GSDMB, TCAF1, VIPAS39, BCAS4, CHMP2A, SACM1L, NABP1, PCBP2, HECTD1, PLBD2, PMEL, KAT2B, ZBTB14, CLIC1, CREM, SCAP, PDIA4, EIF2S3, SEPTIN6, SELENBP1,
CLCF1, HILPDA, CEBPE, PRKAA2, RPLP0, FSD1, DNAAF2, CXXC4, CETN3, INSIG2, DNAAF11, KDM8, RPAP3, AGRN, HOMER1, METTL21A, SLC25A51, EEPD1, FBXL12, KLF13, SHC1, PRLR, GNA13, ELOB, RNF19A,
LLPH, BRSK1, RPS16, TCEANC, STOM, DIPK2A, PGBD1, PIEZO2, TRPT1, SNRPD2, DZIP3, ZNF570, INSR, PDGFA, N4BP2L1, FBXL8, GNPDA1, SLC12A2, ARHGAP12, GATC, RPS18, MAF1, SEC11C, CREBL2, EFCAB14,
SNRPE, PRIMPOL, GINS1, TNNI3K, VAPB, CHMP6, RPL29, ZDHHC14, BRI3BP, YTHDC1, CFB, ENTPD7, CIAPIN1, HIC1, GMPR2, EXOC4, SYNCRIP, SLC45A4, NDUFAF1, SPRY2, EHHADH, RPL36AL, MRPS28, ODC1, EFCAB5,
THSD8, SPC24, ODAD3, ZFP36L2, TRAFD1, RPS7, NTAN1, ALPK1, WDR81, FIG4, IFT56, SRP14, NDUFA3, RAD54L, ERRFI1, CNGA4, BCAS3, GK, RGL1, KATNBL1, ZNF217, TMEM39A, HSBP1L1, HSPB6, FMO4,
VILL, MTDH, FAM89B, AP1G1, MACO1, TBC1D17, PGP, KARS1, RFFL, DHCR7, CEP63, CLYBL, DOCK2, TM4SF19, EFNA1, AZI2, FOXP1, STARD13, BAZ2A, MRPL36, ATP1A1, GNGT2, SCRN3, SURF6, CBLN1,
PLPPR1, COX17, ACTL6B, CNPY2, PEX39, ZNF668, CTU2, RERGL, PDSS1, ARL2BP, ASAP3, KIAA0586, IGF2, ANKRA2, BSND, UPRT, LONRF1, SLC28A1, FAM171A2, VPS13B, TMEM59, LMF2, AP4M1, PCID2, DOCK9,
MSANTD4, TTLL1, ZNF165, AKAP9, COX5B, PLEKHA3, CALM2, IRF6, ABCA2, TMEM267, TRAM1, TSC1, PRKAR1A, TBX3, BCAP31, EGLN3, RECQL4, TCHP, PNKD, APOC3, DDX27, SAMM50, GGNBP2, PSEN2, FOXS1,
SMOX, RBIS, COMTD1, POLRMT, SERP1, CYB5D2, UCKL1, SRSF1, EYS, NUDT15, RALB, RNF114, TSPAN15, PLCXD2, CASP8, TIFA, MCU, CRYGC, TTC14, GPR19, ITPKC, CARS2, ADCK2, H2AC12, TSR2,
STIM1, WDR33, EFHD1, DYNC1I1, MIPEP, UBR1, F5, TENT4A, ERI2, VPS13C, SMCR8, MYH7, PCBD2, AASDH, IMMP2L, HOXC6, MYL12B, CCL15-CCL14, TOP1MT, PLIN1, FOXA2, EFR3B, ITGB4, BICD2, ASB16,
STRAP, AP4E1, ADH6, SLAIN2, PSMB3, HMGB1, IQANK1, VPS25, MGRN1, PWWP2A, TECR, SYTL1, CHAF1A, AKR1B1, VIRMA, ZBTB10, CCT5, KCTD10, LETM2, SMARCA5, INKA2, SEC16A, SIDT1, SEC22A, SLC25A14,
ZDHHC7, ARSG, ARAF, BIVM, ELF1, CORO1B, DCAF13, MYLIP, PSMB7, NRAS, RPA1, ANLN, PIPOX, ZFAND5, COLGALT2, DR1, ABCA7, ZNF615, TRPV3, RAB22A, SCGB2B2, METAP2, TFCP2, GPR176, DHX34,
XRCC2, CLIC3, KLC2, PTGR1, ADM, MAP3K13, MTRF1L, DVL1, AP1S2, SELENOF, TSPOAP1, NUDCD2, MINDY1, TMC8, LZTS2, LYRM4, PDE8A, SF3B3, TBC1D12, ZBTB37, POM121C, MTX3, FAM78B, IGLV1-36, PCBP1,
LRRC41, ALOXE3, RIPK1, CHRAC1, TRMO, OPRL1, PSD2, QTMAN, POLR2M, GPR174, ARL4A, SNW1, UBR2, TMEM126B, DPYSL5, CIAO2A, CEMP1, TET1, COMMD7, PSMC2, ZNF587B, ISCU, ZNF496, CLTA, CUTA,
CDCA7, TSNAXIP1, GPR107, WDR83, SLC2A4, WDR55, SPRY3, TBC1D4, SOCS5, HEY1, PPP1R9B, PAQR4, NACC1, MGAT5, SCAF11, TTC6, PLCB3, XTBD1, ITGB3BP, SEPTIN1, VPS29, ZMYND19, GOSR2, SMAD3, NUBP2,
SHISA8, WRAP73, MRPL15, TOR1AIP1, NUDT9, ALG8, APOLD1, SAMD10, SETDB1, JOSD2, CDC7, INO80B-WBP1, KMT2D, DAXX, MBOAT4, ATP6AP2, ATG16L2, ATR, TENT4B, ASGR1, IMP4, TAPBP, PARL, PSMD9, RPS19,
TGFBRAP1, IDUA, C15orf61, ALCAM, SLC39A3, ITPR3, RNF182, CELF5, PSMA2, LARP7, PRR13, TMEM247, CEP112, TRMT44, ITGB5, ZNF284, DNAJB9, CDC37L1, DEF6, PKHD1, TLR7, GABPB2, FBXO4, CNOT3, GAB1,
DTYMK, PHACTR4, TEX264, CEP131, NMRK1, FUS, C9, CLNS1A, NUDT7, YTHDF1, GINS4, ABITRAM, TRIM24, AP5S1, MBOAT1, MPHOSPH6, ATP2C1, ATRX, MARCKS, FGB, SPTBN1, MAP3K9, LHFPL5, XPO1, EFL1,
DDB2, AMIGO2, ITGAL, PRRG2, ZNF268, ABLIM1, CTCF, HDAC6, PIGO, EPB41L4B, THUMPD1, PSMA5, PAX5, NHLRC1, PAK1IP1, YDJC, ARHGAP31, USP9Y, TRBJ2-2, MZT2B, PPP3CC, RNF8, ZKSCAN3, NCBP2AS2, ALG2,
MYO1B, YWHAQ, PLEKHO2, GNA12, CBX1, CWC15, POLI, ARMC9, UBE2D1, HAUS7, DTWD1, OAT, ERI3, TBPL1, UBE2B, QTGAL, MYO1D, NUDT17, AQP6, FAM53B, OAZ2, DCAF11, SMCO4, GATA6, TACC3,
HOXA1, ZNF281, ACTR5, MAPK1IP1L, BCAT1, GDAP2, MYO18B, FGA, LETMD1, ZNF438, GCKR, TIAL1, FTSJ1, PSMD8, FCRLA, SP7, DUSP14, CDKL4, SNORC, DHX38, NRL, APOO, GHITM, RUNDC3B, HECTD3,
RTL10, CASS4, CTDSPL2, PIK3C2A, PRPF18, UMODL1, SIRAL2, SPAG8, NFYA, CDK2AP2, WDR87, EFHC2, DCTN5, RPL6, CA14, LPCAT4, NR2F1, CDKAL1, ADORA2A, NUTF2, WDR44, MTERF3, TBL1X, MAK, TULP3,
KIF21A, LATS2, CYSTM1, PSMD1, EVA1A, REN, FGD6, CA5B, ATXN7, NSFL1C, RABEP1, RYBP, LRRC75B, CCDC167, ZNF425, ZNF18, EDEM2, MTCH1, MIF4GD, MRPS34, SPATS2, GID8, LRRC59, MTUS1, MYCL,
UBE2J2, FBXW7, CSKMT, GZF1, LAPTM4B, PIH1D1, ARHGEF18, MFNG, ALDH5A1, HDHD5, SLU7, TPGS1, ZDHHC6, EYA3, QSER1, RELL2, ZNF586, ASDURF, SULT6B1, PHACTR2, ALG12, USP39, TSPYL2, PARP11, WSB2,
ORMDL1, GP2, LRSAM1, RGS6, KCNC3, MAT2A, NDUFB6, WDSUB1, ERBB2, CHML, TRBV14, SLA2, PSMB6, FAT4, KPNA2, PTS, CDKN2C, MANSC1, SOX9, MKNK2, INPP5B, BIRC7, TXNDC17, NBEAL2, CAPNS1,
FBXO48, INVS, KIF11, STAT1, SLFN5, UBE2A, ZNF260, TNFRSF19, ADCK5, RAD21, PANK2, GK5, VSIG10, PPP1R12C, COQ10B, IL4R, DBNDD1, CLEC2D, STK40, BLOC1S3, SGO2, RUNX1, FPGT, ALDH3A2, ZNF343
